Organism: Caenorhabditis elegans
Source: Alliance of Genome Resources disease annotations
Evidence codes: IEA electronic annotation

Associated genes (1):
- hum-7 (Unconventional myosin-IXa-like): implicated via orthology, IEA based on Myo9a (Mmu)

Disease: obstructive hydrocephalus
A hydrocephalus characterized by cerebrospinal fluid obstruction in the ventricular system.
Identifier: DOID:14159
Synonyms: non-communicating hydrocephalus; noncommunicating hydrocephalus
Parent terms: is a hydrocephalus
